Organism: Caenorhabditis elegans
Source: WormEnrichr library GO Cellular Component 2018
Set type: genes annotated to a Gene Ontology cellular component

Genes (551):
abts-1, abts-2, abts-3, abts-4, acc-1, acc-2, acc-3, acc-4, acr-10, acr-11, acr-12, acr-14, acr-15, acr-16, acr-17, acr-18, acr-19, acr-2, acr-20, acr-21, acr-23, acr-24, acr-25, acr-3, acr-5,
acr-6, acr-7, acr-8, acr-9, AH9.4, amt-1, amt-2, amt-3, amt-4, aph-1, aph-2, aqp-4, aqp-5, asic-1, avr-14, avr-15, B0252.1, B0310.1, bam-2, C06B3.1, C24A8.6, C30A5.10, C31E10.1, C55A1.1, cam-1,
cav-1, cav-2, cdh-10, cdh-3, clh-1, clh-2, clh-3, clh-4, clh-5, col-99, coq-2, cup-4, daf-1, daf-2, daf-38, daf-4, dcar-1, deg-3, des-2, dlg-1, dop-1, dop-2, dop-3, dop-4, dop-5,
dop-6, dsl-1, dsl-2, dsl-3, dsl-5, dsl-6, dsl-7, eat-2, eff-1, egl-15, egl-2, egl-23, exc-4, exp-1, F09A5.2, F09G2.1, F10A3.12, F11E6.8, F21G4.1, F23C8.13, F35H10.10, F36D4.4, F47E1.2, F47E1.4, F53B1.2,
F53B1.8, F57C9.6, F59F5.3, fer-1, flor-1, fshr-1, gab-1, gar-1, gar-2, gar-3, glc-1, glc-2, glc-3, glc-4, glit-1, glp-1, glr-1, gnrr-1, gnrr-2, gnrr-3, gnrr-4, gnrr-6, hmit-1.1, hmit-1.2, hmit-1.3,
hmr-1, hop-1, K02G10.5, K05D4.9, kin-15, kin-16, kin-23, kin-30, kin-36, kin-9, lad-2, lag-2, lat-1, lat-2, let-23, let-413, lev-1, lev-8, lgc-1, lgc-10, lgc-11, lgc-12, lgc-13, lgc-14, lgc-15,
lgc-16, lgc-17, lgc-18, lgc-19, lgc-20, lgc-21, lgc-23, lgc-24, lgc-25, lgc-26, lgc-27, lgc-28, lgc-29, lgc-30, lgc-31, lgc-32, lgc-34, lgc-35, lgc-36, lgc-37, lgc-38, lgc-39, lgc-4, lgc-40, lgc-41,
lgc-42, lgc-43, lgc-44, lgc-45, lgc-46, lgc-47, lgc-48, lgc-49, lgc-5, lgc-50, lgc-51, lgc-52, lgc-53, lgc-54, lgc-55, lgc-56, lgc-57, lgc-58, lgc-6, lgc-7, lgc-8, lgc-9, lin-18, lon-1, lron-14,
mca-1, mca-2, mca-3, mec-4, mgl-1, mgl-2, mgl-3, mics-1, mod-1, mod-5, molo-1, mrp-1, ncx-4, ncx-5, nlg-1, nmr-1, nmur-3, npr-1, npr-14, npr-16, npr-17, npr-18, npr-21, npr-23, npr-24,
npr-26, npr-27, npr-28, npr-3, npr-4, npr-9, num-1, ocr-1, ocr-2, ocr-3, ocr-4, octr-1, odr-10, old-1, old-2, osm-9, pbo-5, pbo-6, pcdr-1, pgp-4, pgp-5, pgp-6, pgp-9, pitr-1, pitr-2,
pitr-3, pitr-4, pitr-5, pitr-6, plpp-1.1, plpp-1.2, plpp-1.3, plpr-1, plx-1, plx-2, psr-1, ptc-1, R09D1.12, R09D1.13, R10E8.5, ram-5, rhr-1, rhr-2, rme-2, sax-3, scd-2, scrm-1, sel-12, ser-1, ser-2,
ser-3, ser-4, ser-5, ser-6, ser-7, sid-1, slc-28.1, slc-28.2, sma-10, sma-6, smp-1, smp-2, sms-1, sms-2, sms-3, sms-5, sol-1, sol-2, spe-4, spe-41, srh-234, sro-1, str-1, str-101, str-102,
str-103, str-106, str-108, str-109, str-111, str-112, str-113, str-114, str-115, str-116, str-118, str-119, str-120, str-121, str-122, str-123, str-124, str-125, str-129, str-130, str-131, str-134, str-135, str-136, str-138,
str-139, str-140, str-141, str-143, str-144, str-145, str-146, str-148, str-149, str-150, str-151, str-153, str-155, str-156, str-158, str-159, str-160, str-161, str-162, str-163, str-164, str-165, str-166, str-168, str-169,
str-170, str-171, str-172, str-173, str-174, str-175, str-177, str-178, str-180, str-181, str-182, str-185, str-187, str-188, str-190, str-193, str-196, str-198, str-199, str-2, str-200, str-204, str-205, str-206, str-207,
str-208, str-209, str-211, str-214, str-217, str-220, str-221, str-222, str-225, str-226, str-227, str-228, str-229, str-230, str-231, str-232, str-233, str-236, str-238, str-240, str-243, str-244, str-245, str-246, str-247,
str-248, str-249, str-250, str-252, str-253, str-254, str-255, str-256, str-257, str-258, str-260, str-261, str-262, str-263, str-264, str-267, str-3, str-77, str-78, str-79, str-81, str-82, str-83, str-84, str-85,
str-86, str-87, str-88, str-89, str-90, str-92, str-93, str-94, str-96, str-97, str-99, sulp-1, sulp-2, sulp-3, sulp-4, sulp-5, sulp-6, sulp-7, sulp-8, sup-10, sup-18, sup-9, svh-2, syg-2, syx-4,
T06C12.11, tat-1, tmc-1, tra-2, trp-1, trp-2, tsp-1, tsp-10, tsp-11, tsp-12, tsp-13, tsp-14, tsp-15, tsp-16, tsp-17, tsp-18, tsp-19, tsp-2, tsp-20, tsp-21, tsp-3, tsp-4, tsp-5, tsp-6, tsp-7,
tsp-8, tsp-9, twk-1, twk-10, twk-11, twk-12, twk-13, twk-14, twk-16, twk-17, twk-18, twk-2, twk-20, twk-21, twk-22, twk-23, twk-24, twk-25, twk-26, twk-28, twk-29, twk-3, twk-30, twk-31, twk-32,
twk-33, twk-34, twk-35, twk-36, twk-37, twk-39, twk-4, twk-40, twk-42, twk-43, twk-44, twk-45, twk-46, twk-47, twk-48, twk-49, twk-5, twk-7, twk-8, twk-9, tyra-2, tyra-3, unc-103, unc-17, unc-29,
unc-38, unc-40, unc-49, unc-5, unc-58, unc-63, unc-93, vab-1, ver-1, ver-3, ver-4, W03A5.1, W04G5.10, W08G11.5, Y32F6B.1, Y37H2C.4, Y45G12C.10, Y50D4B.6, Y54G2A.18, Y6E2A.1, Y70G10A.3, Y9C9A.5, ykt-6, ZC266.1, zipt-15,
zipt-16

Gene list: integral component of plasma membrane (GO:0005887)
